familial hyperinsulinemic hypoglycemia 6
Homo sapiens, Rat Genome Database disease ontology annotations

A hyperinsulinemic hypoglycemia characterized by autosomal dominant inheritance of excessive insulin secretion, asymptomatic hyperammonemia and episodes of hypoglycemia induced by fasting or protein rich meals that has material basis in mutation in the GLUD1 gene on chromosome 10q23.3.

Identifier: DOID:0070217
Synonyms: GLUD1-RELATED CONDITION; HHF6; HI/HA syndrome; hyperinsulinism-hyperammonemia syndrome
Parent terms: is a autosomal dominant disease; is a hyperinsulinemic hypoglycemia
Evidence codes: EXP inferred from experiment; IAGP association of genotype and phenotype

Genes annotated directly (1):
- GLUD1 (glutamate dehydrogenase 1): EXP from CTD; IAGP from ClinVar; IAGP from OMIM; 9 more
